Organism: Macaca mulatta
Source: Gene Ontology annotations
Aspect: biological process
Evidence codes: IEA electronic annotation

Genes annotated directly: involved in, IEA (6):
ABCC10 ABCC11 ABCC2 ABCC3 ABCC4 ABCC6

GO term: leukotriene transport
The directed movement of leukotrienes into, out of or within a cell, or between cells, by means of some agent such as a transporter or pore. Leukotrienes are linear C20 endogenous metabolites of arachidonic acid (icosa-5,8,11,14-tetraenoic acid) containing a terminal carboxy function and four or more double bonds (three or more of which are conjugated) as well as other functional groups.
Identifier: GO:0071716
Parent terms: is a icosanoid transport
